# KYSE-450

Organism: Homo sapiens
Source: Harmonizome dataset COSMIC Cell Line Gene Mutation Profiles
Set type: cell line
Association: gene-cell line associations by mutation of gene in cell line
Measurement: gene mutation by data aggregation

disease: carcinoma, squamous cell (Cell Line Ontology, CLO_0007134)

Genes (1029):
PNISR, PTPRB, NAV3, SPATA13, FER1L6, SH3TC2, ZNF236, CFAP43, SBDS, DTL, CDC23, PDZD8, CHRM3, HLA-C, RUVBL2, PGLYRP3, CSTF3, KIR3DX1, MTF1, SYNJ1, DNAJB11, OR6Q1, DAGLB, TSKS, POLQ,
CBS, KRT33A, CDA, ACE, FMO5, MTHFD2, SCUBE3, CTC1, OPA1, PSME4, NOM1, ALMS1, CIB2, NUP98, SI, NARS2, CADPS2, MYLK, TENM1, PICALM, WDR27, STK31, L3MBTL4, EDNRB, USP1,
OR4A13P, CD44, ARAP2, LINGO4, FAT3, NRP2, NUP210, TRIO, PSMA8, AP1B1, SDK2, ACTBL2, ERAP2, SLC38A6, RIPOR2, APTX, CAPN13, KCNH4, ACP6, PLSCR5, RPL6, TSHR, NDUFB10, EDEM1, SLC13A3,
CDH9, VPS13B, MROH7, NBR1, TPTE, HMCN1, KIR3DL1, EPRS1, KIRREL1, OR52D1, BTBD3, TGFBI, TAS1R2, CNTN4, CNGB3, MUM1, KIDINS220, ZFYVE16, H1-7, CMBL, ZNF268, TLE4, GPR4, THADA, SPTLC3,
PHLPP2, RPL32, FPGT, PIK3R2, MAP1B, CTRL, FRMPD4, GLCCI1, RBCK1, EPHB1, ATAD2, DDC, OVGP1, ITGAL, EPS8L2, HHAT, RNF169, ZNF536, RELN, MEGF10, EXOSC8, PSD4, MUC5B, SH3TC1, THAP5,
TUT1, KLHL28, GNA13, SLC25A24, MIGA2, CAPN2, SLC6A11, DENND2B, TRDN, PRODH2, FCN1, UNC119B, MYO7A, TBKBP1, MYT1, BTAF1, ATP6V0D2, DPYSL4, USP34, ANPEP, MUC16, SASH1, OTUD4, CCDC7, SIM1,
C1D, ADAM22, TMEM177, RYK, ANKRD6, TP53, CFI, KDELR2, ATG10, MCTP1, ARHGEF15, SMC3, FERMT3, TTC13, TNS4, CA4, OR51I2, KIR2DL4, LRP3, DENND4C, CCDC121, TNPO2, CCDC144BP, CES5A, ANKRD24,
ZNF518B, ATP13A2, ZNF426, ANKRD36C, LDB3, CCR7, RCAN1, KRT37, EDEM2, DHX33, PNPLA2, RWDD2B, SPAG16, RUNX3, ADGRB2, ING3, USP37, MUC17, RPS6KA6, EHBP1L1, ADAMTSL3, WNT3A, DENND1C, ALDOC, LCA5,
APOD, URB2, PIF1, MAP2, CCDC78, OR52I1, FANCC, CCL22, MYL4, FREM1, CHRNG, ATG16L1, ERGIC2, TRH, CUL7, HRH3, LPIN2, AMMECR1, ENPP1, RECQL5, DIP2C, SUPT3H, GRIK3, ALDH16A1, GPRASP1,
FAM27E5, RIC3, SLC25A45, AQP8, CEP192, MAP3K9, TBC1D8, IWS1, GARS1, SMYD3, FHIP2A, CMYA5, NMI, UROC1, GALC, CEP112, GPR142, HTT, CAPN1, CDH12, PHF20L1, CACNA2D4, DDX51, TFR2, ST3GAL3,
LAMA2, PCDHA1, DOT1L, FLNB, TGM2, HIVEP3, FRRS1, PPP1R13B, UPF2, SLC7A14, HDAC9, BBS1, PIK3C2G, GOLM2, SPATA31F1, PCYOX1, DHX34, KRT38, SEC16B, TNRC6C, RCOR2, ZNF785, FRAS1, RRP1, DXO,
GOLGA6A, SUN3, ADAM7, KCND2, NECTIN3, PCLO, SLC18A2, EHD2, IGSF10, ALPG, USP48, ACSS3, PTPRJ, FAM20A, CYP4F2, ARHGDIB, LRRC1, OR1L3, EFCAB5, ATP8A2, OBSCN, GAS2L2, ABL2, MOCOS, DENND5A,
PKM, TBCEL, ITPRIPL1, DRC11, DQX1, MRPL20, ABCG5, PTPRM, FOSB, FCSK, RPL7A, RANBP10, MOCS3, GNA14, MEGF8, IFT43, PI4KA, STAT6, MYBBP1A, USP14, TAF5L, SIK2, CRB2, MYH2, SLC7A10,
SIM2, RPL31, XPR1, CDHR2, MRPS16, CD8B, POLN, ATG2A, STXBP5, HCK, PANK4, YLPM1, MYNN, PRB2, ADAM2, GASK1A, DHTKD1, TIE1, OSBPL9, SLC17A5, CPNE2, ITGA11, PHF23, TRPV5, TOP1MT,
FAM76A, NAPG, MRPL44, NTN4, DOCK4, MUC12, SPNS2, PUM3, COL1A1, SLAMF7, SYT9, RC3H2, BCL9L, SRSF6, MTR, PIWIL1, FLNA, JMJD1C, STRA6, SPATA16, H2BW2, EFCAB9, OR2M7, TBC1D3, MFRP,
TRPM5, BCS1L, SMC1B, HDAC6, GRK7, MAD1L1, LMBR1, SLFN11, CCDC88A, NSUN2, IGFN1, KLHL36, PCDH15, ARHGAP35, CSNK1D, DRC5, CEP170, PLA2G4E, FN1, GRID1, TRMT10B, ASTL, ATXN7L3, ENO4, SLC45A1,
OTOGL, COMMD6, ZNF839, MTFMT, OTOG, ELK3, BTK, MLX, ZYG11A, LUZP2, ASCL1, TACC2, TFIP11, SLC22A20P, IGSF3, HYOU1, COIL, HIGD2B, XCL1, ZNF599, BCAS4, CLEC4G, ARHGAP42, TBC1D22A, NEK3,
CD300A, TBC1D15, FAM47B, PPM1D, ZNF114, OR4C13, PKN3, NF1, NBPF4, OR5M3, NRXN1, ATP5F1D, LRRC37A2, CWF19L2, EHD3, NUTM2B, CEP295, ABCC3, ZNF366, GRIN2A, LTA, KIT, ANKRD11, SREK1, ATOSA,
MTG2, TMEM174, ABCA13, RPL13A, FBXO11, AP2S1, MYO18A, VGLL4, FBXO9, DNAH17, TGM1, HYDIN, LRP1B, ANKRD30A, MROH2A, CACNA1H, ISLR, CCDC60, P2RX2, CRYGA, RASGRP1, RHO, CAMSAP1, CEP78, WNK4,
MUC5AC, AFF3, ZNF317, ECT2, HRNR, SLC25A34, EGFLAM, CYP2A13, AP2B1, TAS2R8, MIR7-3HG, SLC39A11, LILRB3, PRRC2A, ASPH, JPH2, SLCO1B7, CIC, NBPF20, DCAF6, XRN1, LAMB1, ARHGAP27, OR1N2, ITPKC,
GALNT6, NEK4, MDC1, KCNAB1, RNF214, SPATA7, VAC14, ACADS, VGLL3, POLR2A, NUP88, MMACHC, FBXW5, TSHZ3, ABCG4, SLC6A1, SCN11A, TMIGD1, TRPV3, NPR3, ZNF331, FMN2, CNOT1, COL4A1, LAMB4,
ZNF382, CHST10, EPPK1, RTL9, NCOA2, OR10C1, PZP, ZNF208, ABCA1, PLBD2, GPLD1, SLC39A2, CALHM1, NEO1, SULT1B1, DNAH7, PLCE1, RNF213, DVL2, ZNF93, MRPL19, DIP2B, ASXL3, MYO3B, ENPP7,
VIPR2, CBFA2T3, KALRN, EIF2S3, DUSP16, SLC16A10, HGSNAT, SPTBN1, CLOCK, SLC22A15, GRM7, CEACAM3, SLC22A24, MYH1, P2RY14, FBLIM1, MRPS18B, RPS6, GABRA3, UNC13A, UBQLNL, DNAH6, SPTA1, ZDHHC2, ASB7,
PKDREJ, NRBP1, APBB1IP, TMEM106B, PHF20, PFKL, PKD1L2, MCCC1, EGFR, SPC24, OR2D2, TESMIN, CAND1, CELA3B, ZNF239, ADGRG2, PDE4C, SCNN1B, ETV6, ASXL1, RTCA, ALK, KRT1, PIP4P2, ABCB5,
IQGAP1, RHEBL1, COPB2, PCDHGA12, HYCC2, DIAPH3, JCAD, MYO1A, ZFYVE19, ZNF787, ANO3, FGF12, CSNK2A2, SERPINI1, NCF4, DNAI3, MTMR12, SLC22A5, KLHDC10, CD163, YY1AP1, INTS1, SNTB1, CSMD2, NOTCH2,
SLC8A3, AMACR, DNAH9, TRIM42, PRAMEF12, ZNF737, TTC39B, C1QTNF7, MT1H, ZFC3H1, EVI5, TRMT44, PLA2G4C, ZNF136, PSMA1, SKIC3, FAM193A, IL3, KLHL1, PNLIPRP1, THSD7A, FARP2, OR56A4, HNF4A, ABCB1,
PDE7A, KIF20A, RAB19, RTKN2, PTPN5, ZNF586, GJA8, IKZF5, PLCB1, CEP89, INTS4, SORBS2, OR10T2, LIPI, ITPR1, RGMA, LRRK1, GUSB, CNNM2, GAK, COLEC11, RBM3, NOL8, ADARB2, MUC3A,
DYNC2H1, PRDM9, MRGPRX3, NAA38, WDR88, PKHD1, FHIP2B, KEAP1, CA11, EME2, ANKRD27, TMEM176A, NPFFR1, MUC13, FLRT2, SSU72, TRAF2, RNASE3, THY1, OR10J1, PDZRN4, NINL, ZNF282, LRRC36, OR51G1,
TRIM50, ERBB4, LTK, ZFHX4, SLC75A1, ZNF670, OXNAD1, SEC14L3, RYR2, KY, TSPAN1, PLEKHG7, MTMR4, HSPG2, PLXNA1, SEMA3D, TJP2, MPPED2, LGI3, RNF149, LINGO3, TOP2A, VWA3A, AFMID, TLN2,
LRRC32, ARFGEF2, REG1B, MBD6, MSH4, SYNE1, SLAMF1, CASP7, NOTCH1, SGO2, LRP2, FAT4, COLGALT2, SPAG17, IFT140, ATP1A4, IQCH, SAMD4A, ROCK1, HES1, LTBP3, RBM12, ITPK1, MYO5B, KSR1,
FCAMR, IDUA, MUC1, PCSK9, CEP57L1, PLCG2, CDH18, MYBPH, GEMIN4, FAM149B1, KIR2DL3, TMPRSS3, PKP4, BPTF, SPN, BPNT1, TUBG1, PHC1P1, SLC24A2, SPRR1A, PPP2R1A, DDX20, APCDD1L, AHCTF1, SLC13A4,
KCNG1, ADGB, HEATR5B, CYB5R2, COX7B2, RCSD1, OR10H3, POM121L12, BPI, KHK, KCNH7, OR52A1, BMS1, ZSCAN12, MRGPRX4, INO80, PRUNE2, PRDM16, HGD, NPTX2, TTN, CFH, MLXIPL, KMT2D, ZNF684,
INPP5F, RET, MMP8, BTBD8, CAPRIN2, SPEN, SAMD9L, TMEM232, SLC5A2, KRT12, ERMAP, NPBWR1, GAMT, RIGI, SETD1A, HIF1A, DMPK, PNPLA7, GOLPH3L, GP6, ZNF682, HPGDS, ITGA2, MYL11, NMUR2,
PIK3AP1, CHRFAM7A, COL19A1, GLYATL2, PLEKHH1, TRAF7, CPXM2, TRIM46, FILIP1, ZNF521, HERC1, GKN1, ZNF804B, AHNAK2, STXBP3, IRF8, SCUBE1, POLE, SNU13, CFAP100, ANO7, MAP2K3, EIF3A, FEM1B, PPP1R3A,
SNX10, CLCA1, CARS1, DGAT2, APOBEC3F, LY9, DUXA, KRT4, WNK2, BLTP1, DPY19L3, PREX1, OR5M9, ZFR, DNAH5, PSG3, TMPRSS2, MACF1, CEND1, OR10X1, CELF2, PYROXD2, SEZ6L, TCF25, ZNF559,
MUC4, DIDO1, NIPBL, SZT2, ERN1, DISP1, STAB1, NTN3, PNCK, ABCG2, FABP6, SERPINA9, MGA, MUC3B, NBL1, ZNF423, GRIN1, CLCN3, CDH6, PCDH10, TMEM132C, TMPRSS11A, ARID1A, BRSK2, TOGARAM2,
SIMC1, SMAD4, POLR1G, UBR3, RASGRF1, SPHKAP, TRRAP, ABCA12, SYCP1, EPB42, ATP8B2, ABCA8, ITSN1, TUBE1, ZNF184, DNAI7, OSBPL11, KRT8, ARHGAP15, PSMB11, ACBD4, USP6, TPI1, LTB4R2, NR2F1,
KRTAP24-1, TRIM68, POLR2K, PPM1E, TARS2, KCNK9, DNAJB1, CNTN3, CCDC142, TAGLN2, TAF1L, ANKRD30B, FNDC3B, SLC18A1, ACIN1, MECR, KCNF1, ADAMTSL2, CSRNP2, POMT2, ZNF35, ME1, WASH3P, TEX15, SLC2A4,
SDHA, RNF216, PDE5A, NCKAP5, CIITA, ZCCHC10, VCL, SNX14, ETV1, MORC3, GRAMD1C, CGN, C3, HECTD2, BCL6, MYO9A, UTRN, CDK3, RHCG, PRKCD, APCDD1, CNTN5, CCDC141, IKZF4, NCAM2,
SLC41A3, BCL6B, SIN3A, TINAG, COL8A2, CCDC88B, DST, OR8J3, NPC1L1, TEX14, POU4F3, ATP6V0A1, ZNF484, OR51B2, COL3A1, CCDC144A, DDX39A, PPEF2, SLC9A2, DGKI, CIMAP1D, SENP3, SKA2P1, NLRP1, SLC15A3,
AP3S1, ENTREP2, LRRC3, TMEM132D, ZMYND8, FRZB, IGFLR1, PTPRD, ACCSL, CLUH, SPAST, STK38L, ENAH, FLT3, PXDNL, PCDHA3, NBAS, VCAN, BICRA, EDNRA, MGAM, KRTAP5-2, ZNF18, PVRIG, STRN4,
WDR11, ROM1, PADI4, LSM3
